Organism: Caenorhabditis elegans
Source: Gene Ontology annotations
Aspect: molecular function
Evidence codes: IBA biological aspect of ancestor; IEA electronic annotation

Genes annotated directly (4):
- taf-6.1: contributes to, IBA | enables, IEA
- taf-6.2 (TAF6 C-terminal HEAT repeat domain-containing protein): contributes to, IBA | enables, IEA
- taf-1: enables, IEA; IBA
- gtf-2E2: enables, IBA; IEA

Genes annotated directly: enables, IBA (10):
- B0336.13
- drap-1 (Transcription factor CBF/NF-Y/archaeal histone domain-containing protein)
- dro-1 (Protein Dr1)
- gtf-2A2
- gtf-2F1
- gtf-2H2C
- gtf-2H3
- gtf-2H4
- tbp-1 (TATA-box-binding protein)
- ttb-1

Genes annotated directly: contributes to, IBA (10):
taf-5, taf-11.1, taf-11.3, taf-11.2, taf-4, taf-2, taf-7.1, taf-10, taf-7.2, taf-9

GO term: RNA polymerase II general transcription initiation factor activity
A general transcription initiation factor activity that contributes to transcription start site selection and transcription initiation of genes transcribed by RNA polymerase II. The general transcription factors for RNA polymerase II include TFIIB, TFIID, TFIIE, TFIIF, TFIIH and TATA-binding protein (TBP). In most species, RNA polymerase II transcribes all messenger RNAs (mRNAs), most untranslated regulatory RNAs, the majority of the snoRNAs, four of the five snRNAs (U1, U2, U4, and U5), and other small noncoding RNAs. For some small RNAs there is variability between species as to whether it is transcribed by RNA polymerase II or RNA polymerase III. However there are also rare exceptions, such as Trypanosoma brucei, where RNA polymerase I transcribes certain mRNAs in addition to its normal role in rRNA transcription.
Identifier: GO:0016251
Synonyms: basal RNA polymerase II transcription factor activity; general RNA polymerase II transcription factor activity; GTF2 activity
Parent terms: is a general transcription initiation factor activity
